Organism: Homo sapiens
Source: TransmiR v3, ChIP-seq

Level 1: binding at a predicted promoter (3):
- hsa-mir-10396a
- hsa-mir-12136
- hsa-mir-3648-2

Transcription factor: QKI (QKI, KH domain containing RNA binding)
